exocrine cell
Danio rerio, FishEnrichr library Anatomy GeneRIF Predicted zscore

Set type: genes predicted for the term from their co-expression with genes already linked to it

Genes (43):
ttpa, aldh1a2, mst1, anxa4, ihha, osbpl2b, myo5b, soat2, heg1, shbg, gpx4a, met, spns2, foxa2, cdo1, lrp5, fgf19, st3gal7, slc26a2, plxnb2a.1, igf1, trpv4, a2m2e, thpo, aqp8a.1,
cdh5, pllp, cd36, angptl6, bhmt, myo1cb, cav1, slc2a2, ar, hnf4a, iqgap2, enc3, esr2a, rbp4, bmp2a, foxa3, aldh8a1, myo1b
